microRNA set: GO0070410 co smad binding
Species: Mus musculus
Database: miEAA, miRWalk GO mature

microRNAs (14):
mmu-miR-7b-5p, mmu-miR-324-3p, mmu-miR-199a-3p, mmu-miR-23b-3p, mmu-miR-19b-3p, mmu-miR-15a-5p, mmu-miR-455-3p, mmu-miR-136-5p, mmu-miR-140-5p, mmu-miR-24-3p, mmu-miR-340-5p, mmu-miR-451a, mmu-miR-18a-5p, mmu-miR-27b-3p
